Organism: Mus musculus
Source: Alliance of Genome Resources disease annotations
Evidence codes: IEA electronic annotation

Associated genes (1):
- Arl13b (ADP-ribosylation factor-like 13B): implicated via orthology, IEA based on ARL13B (Hsa), arl13b (Dre)

Disease: Joubert syndrome 8
A Joubert syndrome that has material basis in mutation in the ARL13B gene on chromosome 3q11.1-q11.2.
Identifier: DOID:0111003
Synonyms: ARL13B-RELATED CONDITION; JBTS8
Parent terms: is a Joubert syndrome; is a Hereditary Eye Diseases
